Organism: Homo sapiens
Source: Harmonizome dataset COMPARTMENTS Curated Protein Localization Evidence Scores
Set type: cellular component
Association: protein-cellular component associations by integrating evidence from manual literature curation
Measurement: association by literature curation

Genes (28):
- RAB11FIP1 (RAB11 family interacting protein 1)
- DMBT1 (deleted in malignant brain tumors 1)
- ANXA3 (annexin A3)
- RAB7A (RAB7A, member RAS oncogene family)
- RILP (Rab interacting lysosomal protein)
- ATP6V0E1 (ATPase H+ transporting V0 subunit e1)
- ATP6V0E2 (ATPase H+ transporting V0 subunit e2)
- ATP6V0D2 (ATPase H+ transporting V0 subunit d2)
- ATP6V0C (ATPase H+ transporting V0 subunit c)
- ATP6V0B (ATPase H+ transporting V0 subunit b)
- HLA-E (major histocompatibility complex, class I, E)
- HLA-C (major histocompatibility complex, class I, C)
- ATP6V0D1 (ATPase H+ transporting V0 subunit d1)
- CYBA (cytochrome b-245 alpha chain)
- HLA-A (major histocompatibility complex, class I, A)
- HLA-G (major histocompatibility complex, class I, G)
- HLA-F (major histocompatibility complex, class I, F)
- SLC11A1 (solute carrier family 11 member 1)
- TCIRG1 (T cell immune regulator 1, ATPase H+ transporting V0 subunit a3)
- B2M (beta-2-microglobulin)
- ATP6V0A4 (ATPase H+ transporting V0 subunit a4)
- ATP6V0A1 (ATPase H+ transporting V0 subunit a1)
- ATP6V0A2 (ATPase H+ transporting V0 subunit a2)
- CYBB (cytochrome b-245 beta chain)
- HLA-B (major histocompatibility complex, class I, B)
- LAMP1 (lysosome associated membrane protein 1)
- LAMP2 (lysosome associated membrane protein 2)
- HRG (histidine rich glycoprotein)

Set: phagocytic vesicle membrane
The lipid bilayer surrounding a phagocytic vesicle. (Gene Ontology, GO_0030670)
